MEPCE
Homo sapiens, Harmonizome dataset Hub Proteins Protein-Protein Interactions

methylphosphate capping enzyme.  (NCBI Entrez Gene Database, 56257)

Link: http://www.ncbi.nlm.nih.gov/gene/56257
Set type: hub protein
Association: protein-hub protein associations from aggregated protein-protein interaction data
Measurement: association by data aggregation

Genes (164):
ACTB, ACTG1, AK2, AKAP7, ALYREF, ANP32A, ANP32B, ANP32E, ARF6, ARHGAP23, ARHGEF1, ARID3B, BAX, CAND1, CAPNS1, CAPZB, CCAR2, CCDC87, CCNT1, CCNT2, CCT2, CCT4, CCT8, CDC73, CDK11B,
CDK9, CKAP5, CNOT9, CSNK2A2, CSNK2B, DDX17, DDX23, DDX42, DDX5, DHX9, DNM2, DOCK1, DTYMK, EFTUD2, EIF4A1, EXOSC2, EXOSC5, FBL, GTF2F1, GTF2I, HEXIM1, HEXIM2, HNRNPA0, HNRNPA1, HNRNPA2B1,
HNRNPA3P1, HNRNPAB, HNRNPC, HNRNPD, HNRNPH1, HNRNPH2, HNRNPK, HNRNPR, HNRNPUL1, HNRNPUL2, HSP90AB1, HSPA2, HSPA5, HSPA6, IGF2BP1, IGF2BP2, IGF2BP3, ILF2, ILF3, IPO5, IPO9, KIF11, KIF5B, KPNA1, KPNA2,
KPNA3, KPNA5, KPNA6, KPNB1, LARP7, LRRC40, LSM2, LSM3, LSM4, LSM7, LUC7L2, LUC7L3, MAGED2, MAP2K2, MATR3, METTL16, MOB1A, NOP56, NTPCR, PARP1, PCBP2, PHGDH, PPIH, PRPF3, PRPF31,
PRPF4, PRPF6, PRPF8, PURA, RANGAP1, RBMX, RFC3, RFC4, RFC5, RN7SK, RPAP1, RPL38, RPLP0, RPS14, RPS2, RPS3, RPS4X, RPS9, RTRAF, RUVBL1, RUVBL2, SAP30BP, SART1, SART3, SDE2,
SET, SF3B2, SNRNP200, SNRNP27, SNRPA1, SNRPB, SNRPD2, SNRPD2P1, SNRPD3, SNRPEP2, SNRPF, SNRPG, SNRPN, SNU13, SRP68, SRP72, SRSF3, SYNCRIP, TBC1D15, TRIM26, TRIM28, TRIP12, TRIP13, TUBA8, TUT1,
U2AF1, UBE2M, UBE2NL, UBE2S, USP15, USP39, USP4, XPO1, YBX1, YBX3, YRDC, YTHDF2, YWHAZ, ZFR
